transmembrane-ephrin receptor activity
Canis lupus familiaris, Gene Ontology annotations

Combining with a transmembrane ephrin to initiate a change in cell activity.

Identifier: GO:0005005
Synonyms: transmembrane-Eph receptor activity
Parent terms: is a ephrin receptor activity
Aspect: molecular function
Evidence codes: IBA biological aspect of ancestor; IEA electronic annotation

Genes annotated directly: enables, IBA; IEA (8):
- EPHA10 (EPH receptor A10)
- EPHA4 (EPH receptor A4)
- EPHA5 (EPH receptor A5)
- EPHA7 (EPH receptor A7)
- EPHA8 (EPH receptor A8)
- EPHB2 (EPH receptor B2)
- EPHB3 (EPH receptor B3)
- EPHB6 (EPH receptor B6)

Genes annotated directly: enables, IEA (8):
- EPHB1 (EPH receptor B1)
- EPHB4 (EPH receptor B4)
- EPHA2 (EPH receptor A2)
- EPHA1 (EPH receptor A1)
- A0A8I3S197
- A0A8I3Q597
- EPHA3 (EPH receptor A3)
- A0A8I3S159
